Organism: Caenorhabditis elegans
Source: Alliance of Genome Resources curated wild-type expression

Genes expressed here (2):
- pha-1 (F-box domain-containing protein;FTH domain-containing protein): (Nematoda Life Stage, in situ reporter) PMID:7607088
- hlh-1 (Myoblast determination protein 1 homolog): (Nematoda Life Stage, immunohistochemistry) PMID:2175254; (Nematoda Life Stage, RNA in situ) PMID:7607073

Structure: Cappapa
Embryonic cell of pedigree Cappapa.
Identifier: WBbt:0006681
Parent terms: is a body wall muscle cell from C lineage; is a embryonic cell; is a DLL muscle
